Organism: Homo sapiens
Source: Harmonizome dataset TISSUES Text-mining Tissue Protein Expression Evidence Scores
Set type: tissue
Association: protein-tissue associations from automated text-mining of biomedical literature
Measurement: association by text-mining

Genes (192):
CD86, CD40, CD80, TLR4, CD4, TLR2, CSF2, MYD88, HLA-B, TLR9, OSTC, FOXP3, CLEC6A, CD276, CD83, CCR7, RELB, LY75, IL4, CCL21, IDO1, SKIC8, TLR3, IL23A, BTN2A2,
TLR7, TNF, ICAM1, IRF7, ITGAM, MRC1, IL10, HSP90B1, IRF3, TLR1, NLRP3, PDE4DIP, CD1D, AIMP1, IRAK3, TSLP, RHPN1, FLT3, CARD17P, SYK, STAT1, LYNX1, SNRPA, PDCD1LG2, NLRC4,
PMEL, TMEM123, IFNA1, IL12B, LY96, IL6, DCT, SCAF11, CD69, IL17A, SCAND2P, CNPY3, MOG, CD40LG, OAS3, HYOU1, CCL19, SOCS1, CXCL10, NFKBIL1, CCL2, CLEC4A, TSPO, NOD2, SPG7,
IFNAR1, CCL22, TGFB1, ACSS1, SSR1, DEPDC1, IL1B, CCR6, PTX3, RRAGB, TBX21, HSPD1, ISG15, FCRLA, IRAK1, ACOD1, FGL2, CLEC7A, AHR, STAT3, AP1M1, RIGI, TLR5, CDH10, TNNT1,
NLRC5, TLR6, RETNLB, SHARPIN, CALR, STING1, LAMP1, DLL4, NOD1, PLP2, GPSM1, DOCK11, COTL1, IL15RA, DLL1, RAG2, ALDH1A2, TEC, HSPA4, KIF20A, FLT3LG, CCL17, SFTPD, TICAM2, CD274,
CCR5, CLEC2D, JAG1, FLT1, TNFRSF18, MERTK, LUM, CEP104, LOX, CISH, CXCL9, ARG1, CTSS, CD207, NUF2, PRKCE, UNC93B1, LAT2, TNFRSF1A, STAT2, STAG2, PLA2G5, MADD, RELA, TNFSF13B,
GNAI2, CD209, CLEC4E, TICAM1, CCR4, SLA, RNASEL, UTY, TAC4, RARRES2, NOS2, TBK1, CXCR4, IFNAR2, BANF1, CXCL2, MX1, DFFA, CXCL12, ITGAL, CD8A, CD79A, GPR68, ESX1, RIPK3,
NFKBIA, CCL13, LTB4R, IRAK2, IL21, LTA, CCR2, FASLG, HSPBP1, RGMA, FPR2, GPR148, MEFV, LY9, IL22, IL27, LMNA

Set: bone marrow-derived dendritic cell
